# phosphatidylglycerol biosynthetic process

Organism: Sus scrofa
Source: Gene Ontology annotations
Aspect: biological process
Evidence codes: IEA electronic annotation; ISS sequence or structural similarity

The chemical reactions and pathways resulting in the formation of phosphatidylglycerols, any of a class of phospholipids in which the phosphatidyl group is esterified to the hydroxyl group of glycerol.

Genes annotated directly (2):
- GPAM (glycerol-3-phosphate acyltransferase, mitochondrial): involved in, IEA; ISS
- PGS1 (phosphatidylglycerophosphate synthase 1): involved in, IEA

Further genes annotated to more specific terms (3):
TAMM41 PTPMT1 CRLS1

Identifier: GO:0006655
Synonyms: phosphatidylglycerol anabolism; phosphatidylglycerol biosynthesis; phosphatidylglycerol formation; phosphatidylglycerol synthesis
Parent terms: is a phosphatidylglycerol metabolic process; is a glycerophospholipid biosynthetic process
Child terms with annotated genes: cardiolipin biosynthetic process (4)
